Organism: Xenopus laevis
Source: Gene Ontology annotations
Aspect: biological process
Evidence codes: ISS sequence or structural similarity

Genes annotated directly (1):
- slc37a2.L: acts upstream of or within, ISS

GO term: glucose-6-phosphate transport
The directed movement of glucose-6-phosphate into, out of or within a cell, or between cells, by means of some agent such as a transporter or pore. Glucose-6-phosphate is a monophosphorylated derivative of glucose with the phosphate group attached to C-6.
Identifier: GO:0015760
Parent terms: is a hexose phosphate transport
